# Fast-channel congenital myasthenic syndrome

Organism: Homo sapiens
Source: Orphanet rare diseases and associated genes

Associated genes (4):
- CHRNE (cholinergic receptor nicotinic epsilon subunit): disease-causing germline mutation(s) (gain of function), PMID:20301347
- CHRNA1 (cholinergic receptor nicotinic alpha 1 subunit): disease-causing germline mutation(s) (gain of function), PMID:20301347
- CHRND (cholinergic receptor nicotinic delta subunit): disease-causing germline mutation(s) (gain of function), PMID:20301347
- CHRNB1 (cholinergic receptor nicotinic beta 1 subunit): disease-causing germline mutation(s) (gain of function), PMID:20301347

Identifier: ORPHA:716758
Parent terms: is a Congenital myasthenic syndrome with kinetic defect
